Organism: Homo sapiens
Source: miEAA, GO Annotations indirect mature

microRNAs (335):
hsa-miR-4691-5p, hsa-miR-744-5p, hsa-miR-6828-5p, hsa-miR-1343-3p, hsa-miR-3666, hsa-miR-6718-5p, hsa-miR-3192-3p, hsa-miR-218-5p, hsa-miR-5591-3p, hsa-miR-27b-3p, hsa-let-7a-5p, hsa-miR-885-3p, hsa-miR-8063, hsa-miR-34a-3p, hsa-miR-455-3p, hsa-miR-6822-5p, hsa-miR-595, hsa-miR-100-5p, hsa-miR-4722-5p, hsa-miR-1197, hsa-miR-4521, hsa-miR-32-3p, hsa-miR-4697-5p, hsa-miR-26b-5p, hsa-miR-573,
hsa-miR-3133, hsa-miR-4755-5p, hsa-miR-4768-3p, hsa-miR-302f, hsa-miR-4722-3p, hsa-miR-6808-5p, hsa-miR-7975, hsa-miR-130a-3p, hsa-miR-4460, hsa-miR-6887-3p, hsa-miR-4692, hsa-miR-92b-3p, hsa-miR-4671-3p, hsa-miR-4270, hsa-miR-7153-5p, hsa-miR-4768-5p, hsa-miR-657, hsa-miR-561-3p, hsa-miR-4252, hsa-miR-1297, hsa-miR-1972, hsa-miR-301b-3p, hsa-miR-29b-3p, hsa-miR-20a-5p, hsa-miR-6867-5p,
hsa-miR-23a-5p, hsa-miR-8062, hsa-miR-4731-5p, hsa-miR-4713-3p, hsa-miR-6792-3p, hsa-miR-93-5p, hsa-miR-6742-3p, hsa-miR-567, hsa-miR-4803, hsa-miR-449b-3p, hsa-miR-26a-5p, hsa-miR-4691-3p, hsa-miR-367-3p, hsa-miR-6783-3p, hsa-miR-5701, hsa-miR-7977, hsa-miR-7856-5p, hsa-miR-211-5p, hsa-miR-6887-5p, hsa-miR-5006-3p, hsa-miR-548az-5p, hsa-miR-4668-3p, hsa-miR-431-5p, hsa-miR-6817-3p, hsa-miR-1260a,
hsa-miR-4749-5p, hsa-miR-3613-3p, hsa-miR-514b-3p, hsa-miR-5584-5p, hsa-miR-940, hsa-miR-95-5p, hsa-miR-369-3p, hsa-miR-4705, hsa-miR-4433b-3p, hsa-miR-6816-3p, hsa-miR-942-5p, hsa-miR-6733-5p, hsa-miR-139-3p, hsa-miR-148b-3p, hsa-miR-1468-3p, hsa-miR-1277-5p, hsa-miR-338-3p, hsa-miR-5787, hsa-let-7c-5p, hsa-miR-20b-5p, hsa-miR-6795-5p, hsa-miR-484, hsa-miR-17-5p, hsa-miR-1260b, hsa-miR-548t-5p,
hsa-miR-4762-3p, hsa-miR-499b-3p, hsa-miR-450a-5p, hsa-miR-6747-3p, hsa-miR-4488, hsa-miR-384, hsa-miR-140-5p, hsa-miR-552-5p, hsa-miR-190a-3p, hsa-miR-4638-3p, hsa-miR-548l, hsa-miR-6734-3p, hsa-miR-519d-3p, hsa-miR-6882-3p, hsa-miR-6506-5p, hsa-miR-4326, hsa-miR-3127-3p, hsa-miR-513b-5p, hsa-miR-20a-3p, hsa-miR-3924, hsa-miR-500b-3p, hsa-miR-6756-3p, hsa-miR-6851-5p, hsa-miR-580-3p, hsa-miR-329-3p,
hsa-miR-4279, hsa-miR-5197-3p, hsa-miR-30d-5p, hsa-miR-4313, hsa-miR-32-5p, hsa-miR-4773, hsa-miR-4753-5p, hsa-miR-8485, hsa-miR-8080, hsa-miR-6513-3p, hsa-miR-5011-5p, hsa-miR-769-3p, hsa-miR-6510-5p, hsa-miR-4781-3p, hsa-miR-4512, hsa-miR-6791-3p, hsa-miR-526b-3p, hsa-miR-212-3p, hsa-miR-1292-3p, hsa-miR-25-3p, hsa-miR-16-5p, hsa-miR-27a-3p, hsa-miR-34c-3p, hsa-miR-660-3p, hsa-miR-3674,
hsa-miR-128-1-5p, hsa-miR-203b-5p, hsa-miR-4728-3p, hsa-miR-943, hsa-miR-19b-3p, hsa-miR-4465, hsa-miR-188-3p, hsa-miR-1247-3p, hsa-miR-7160-5p, hsa-miR-1285-5p, hsa-miR-7157-5p, hsa-miR-5571-3p, hsa-miR-296-5p, hsa-miR-510-3p, hsa-miR-203a-3p, hsa-miR-450b-3p, hsa-miR-211-3p, hsa-miR-3918, hsa-miR-1304-3p, hsa-miR-5692c, hsa-miR-197-3p, hsa-miR-6773-5p, hsa-miR-637, hsa-miR-4684-5p, hsa-miR-147a,
hsa-miR-448, hsa-miR-219b-3p, hsa-miR-148a-3p, hsa-miR-5694, hsa-miR-6832-3p, hsa-miR-497-5p, hsa-miR-5581-5p, hsa-miR-6846-5p, hsa-miR-5692b, hsa-let-7b-5p, hsa-miR-6873-3p, hsa-miR-106b-5p, hsa-miR-6890-3p, hsa-miR-503-5p, hsa-miR-6893-5p, hsa-miR-765, hsa-miR-9500, hsa-miR-6829-3p, hsa-miR-6870-5p, hsa-miR-6840-3p, hsa-miR-655-5p, hsa-miR-1249-3p, hsa-miR-374a-5p, hsa-miR-589-5p, hsa-miR-4295,
hsa-miR-6086, hsa-miR-15a-5p, hsa-miR-6770-5p, hsa-miR-511-3p, hsa-miR-6755-3p, hsa-miR-4482-3p, hsa-miR-574-5p, hsa-miR-329-5p, hsa-miR-623, hsa-miR-4524a-5p, hsa-miR-6787-3p, hsa-miR-186-5p, hsa-miR-1827, hsa-miR-499a-3p, hsa-miR-377-5p, hsa-miR-195-5p, hsa-miR-1224-3p, hsa-miR-1471, hsa-miR-424-5p, hsa-miR-638, hsa-miR-5692a, hsa-miR-6736-3p, hsa-miR-301a-3p, hsa-miR-29a-5p, hsa-miR-6739-5p,
hsa-miR-6754-5p, hsa-miR-4505, hsa-miR-6080, hsa-miR-513a-5p, hsa-miR-3153, hsa-miR-10b-5p, hsa-miR-205-5p, hsa-miR-4441, hsa-miR-6868-3p, hsa-miR-5004-5p, hsa-miR-665, hsa-miR-4524b-5p, hsa-miR-6755-5p, hsa-miR-297, hsa-miR-5088-3p, hsa-miR-7110-3p, hsa-miR-4723-5p, hsa-miR-4690-5p, hsa-miR-6760-3p, hsa-miR-2277-3p, hsa-miR-6838-5p, hsa-miR-324-3p, hsa-miR-335-5p, hsa-miR-1253, hsa-miR-8055,
hsa-miR-3616-5p, hsa-miR-4772-3p, hsa-miR-128-2-5p, hsa-miR-146a-5p, hsa-miR-204-5p, hsa-miR-6802-3p, hsa-miR-7111-5p, hsa-miR-200a-3p, hsa-miR-4297, hsa-miR-3665, hsa-miR-4530, hsa-miR-3156-3p, hsa-miR-944, hsa-miR-7847-3p, hsa-miR-4695-3p, hsa-miR-646, hsa-miR-6724-5p, hsa-miR-3920, hsa-miR-1207-3p, hsa-miR-205-3p, hsa-miR-302c-5p, hsa-miR-124-3p, hsa-miR-6833-3p, hsa-miR-15b-5p, hsa-miR-6852-5p,
hsa-miR-125b-5p, hsa-miR-200c-3p, hsa-miR-3121-3p, hsa-miR-6848-5p, hsa-miR-766-5p, hsa-miR-548c-3p, hsa-miR-1976, hsa-miR-4706, hsa-miR-6869-5p, hsa-miR-548n, hsa-miR-619-5p, hsa-miR-5700, hsa-miR-106a-5p, hsa-miR-5585-3p, hsa-miR-6134, hsa-miR-194-5p, hsa-miR-582-5p, hsa-miR-129-5p, hsa-miR-6727-3p, hsa-miR-141-3p, hsa-miR-4537, hsa-miR-1237-3p, hsa-miR-202-3p, hsa-miR-4514, hsa-miR-1264,
hsa-miR-4751, hsa-miR-23b-5p, hsa-miR-363-3p, hsa-miR-4485-5p, hsa-miR-362-3p, hsa-miR-7159-3p, hsa-miR-6750-5p, hsa-miR-374b-5p, hsa-miR-4477b, hsa-miR-1281, hsa-miR-101-3p, hsa-miR-1208, hsa-miR-4310, hsa-miR-3127-5p, hsa-miR-223-5p, hsa-miR-92a-3p, hsa-miR-6877-5p, hsa-miR-3140-3p, hsa-miR-365a-3p, hsa-miR-514a-3p, hsa-miR-5698, hsa-miR-454-3p, hsa-miR-130b-3p, hsa-miR-22-3p, hsa-miR-1237-5p,
hsa-miR-3689d, hsa-miR-410-3p, hsa-miR-6880-5p, hsa-miR-1224-5p, hsa-miR-6818-5p, hsa-miR-146b-5p, hsa-miR-1913, hsa-miR-7108-3p, hsa-miR-656-3p, hsa-miR-4650-5p

microRNA set: dorsal/ventral pattern formation (GO:0009953)
